# Rachitic rosary

Organism: Homo sapiens
Source: Human Phenotype Ontology gene annotations

A row of beadlike prominences at the junction of a rib and its cartilage (i.e., enlarged costochondral joints), resembling a rosary. Note that rachitic rosary would have one bead per rib (a swelling at the costochondral junction), while beaded ribs in the context of multiple rib fractures have multiple beads (fractures) along the same rib.

Genes with this phenotype in their diseases (7):
- ALPL (alkaline phosphatase, biomineralization associated): infantile hypophosphatasia (OMIM:241500); childhood hypophosphatasia (OMIM:241510)
- CTNS (cystinosin, lysosomal cystine transporter): nephropathic cystinosis (OMIM:219800)
- CYP27B1 (cytochrome P450 family 27 subfamily B member 1): vitamin D-dependent rickets, type 1A (OMIM:264700, 1/1); Hypocalcemic vitamin D-dependent rickets (ORPHA:289157, very frequent)
- CYP2R1 (cytochrome P450 family 2 subfamily R member 1): Hypocalcemic vitamin D-dependent rickets (ORPHA:289157, very frequent)
- PHEX (phosphate regulating endopeptidase X-linked): X-linked dominant hypophosphatemic rickets (OMIM:307800, 1/1); X-linked hypophosphatemia (ORPHA:89936, frequent)
- SLC34A1 (solute carrier family 34 member 1): Hereditary hypophosphatemic rickets with hypercalciuria (ORPHA:157215, occasional)
- SLC34A3 (solute carrier family 34 member 3): Hereditary hypophosphatemic rickets with hypercalciuria (ORPHA:157215, occasional)

Identifier: HP:0000897
Parent terms: is a Abnormal sternum morphology; is a Abnormality of the costochondral junction
